# retina morphogenesis in camera-type eye

Organism: Danio rerio
Source: ZFIN single-gene phenotypes, by affected structure or process
Aspect: biological process

The process in which the anatomical structure of the retina is generated and organized.

Genes whose perturbation gives this phenotype (24):
- alcama (activated leukocyte cell adhesion molecule a): (disrupted) WT + MO1-alcama + MO1-tp53 ZDB-PUB-090106-20; (disrupted) s356tTg + MO1-alcama + MO1-tp53 ZDB-PUB-090106-20
- arl6ip1 (ARL6 interacting reticulophagy regulator 1): (disrupted) AB + MO1-arl6ip1 ZDB-PUB-090105-14
- atp6ap1b (ATPase H+ transporting accessory protein 1b): (process quality) atp6ap1b<au82/au82> ZDB-PUB-081008-15; (process quality) atp6ap1b<hi112Tg/hi112Tg> ZDB-PUB-081008-15
- atp6v0ca (ATPase H+ transporting V0 subunit ca): (process quality) atp6v0ca<hi1207Tg/hi1207Tg> ZDB-PUB-081008-15
- atp6v0d1 (ATPase H+ transporting V0 subunit d1): (process quality) atp6v0d1<hi2188bTg/hi2188bTg> ZDB-PUB-081008-15
- atp6v1e1b (ATPase H+ transporting V1 subunit E1b): (process quality) atp6v1e1b<hi577aTg/hi577aTg> ZDB-PUB-081008-15
- atp6v1f (ATPase H+ transporting V1 subunit F): (process quality) atp6v1f<hi1988Tg/hi1988Tg> ZDB-PUB-081008-15
- atp6v1h (ATPase H+ transporting V1 subunit H): (process quality) atp6v1h<hi923Tg/hi923Tg> ZDB-PUB-081008-15
- bcl6aa (BCL6 transcription repressor aa): (disrupted) WT + MO1-bcl6aa ZDB-PUB-130610-75
- bcor (BCL6 corepressor): (disrupted) WT + MO1-bcor ZDB-PUB-130610-75
- cdh2 (cadherin 2, type 1, N-cadherin (neuronal)): (disrupted) cdh2<rw707/rw707> ZDB-PUB-100408-18
- cdh4 (cadherin 4, type 1, R-cadherin (retinal)): (disrupted) AB + MO1-cdh4 ZDB-PUB-061031-21
- cdh6 (cadherin 6): (disrupted) WT + MO1-cdh6 ZDB-PUB-080602-8; (disrupted) WT + MO3-cdh6 ZDB-PUB-080602-8
- cdk5 (cyclin dependent kinase 5): (disrupted) AB + MO1-cdk5 ZDB-PUB-080902-21
- cdk5r1b (cyclin dependent kinase 5, regulatory subunit 1b (p35)): (disrupted) AB + MO1-cdk5r1b ZDB-PUB-080902-21
- cdk5r2a (cyclin dependent kinase 5, regulatory subunit 2a (p39)): (disrupted) AB + MO1-cdk5r2a ZDB-PUB-080902-21
- fkrp (fukutin related protein): (disrupted) AB + MO1-fkrp ZDB-PUB-080515-15
- hdac1 (histone deacetylase 1): (disrupted) hdac1<hi1618Tg/hi1618Tg> (AB) ZDB-PUB-130610-75
- hmx1 (H6 family homeobox 1): (decreased process quality) WT + MO1-hmx1 ZDB-PUB-121019-32
- irx7 (iroquois homeobox 7): (disrupted) AB + MO1-irx7 ZDB-PUB-080902-21
- rnf2 (ring finger protein 2): (disrupted) WT + MO1-rnf2 ZDB-PUB-130610-75
- smarca4a (SWI/SNF related BAF chromatin remodeling complex subunit ATPase 4a): (disrupted) smarca4a<a50/a50> (AB) ZDB-PUB-080902-21
- tbl3 (transducin beta like 3): (delayed) WT + MO1-tbl3 ZDB-PUB-120605-3; (delayed) WT + MO2-tbl3 ZDB-PUB-120605-3
- thrb (thyroid hormone receptor beta): (disrupted) AB + MO4-thrb ZDB-PUB-160124-1

Further genes annotated to more specific terms (131):
abhd12, adamts10, agrn, ahctf1, ahi1, alox12, armc9, atoh8, atp6ap2, atp6v0e1, atxn7, bbs1, bbs9, cactin, cdh11, cdipt, cenpw, cep290, cerkl, chd7, chm, cldn3c, cplx4a, crb2a, crim1,
crk, crkl, cyfip2, dct, dctn1a, dharma, dio3b, dmbx1a, dmbx1b, dnase1l1l, dnmt1, dnmt3bb.1, dnmt3bb.2, doy, draxina, dry, dusp26, dync1h1, egr1, epb41l5, exoc5, eys, fgf8a, fn1a, foxg1a,
fto, fzd8a, gart, gdf6a, glis2b, hes4, hist2h3ca1, hspa8, id2a, ift70, insm1a, ipo13b, iqce, irx1a, irx2a, kars1, kif3b, lamb1a, llgl1, lmo2, lrp2a, mab21l2, marcksa, mcrs1, mdka,
meis1b, mib1, mmp14a, mych, nek2, nphp4, nr2e3, nup107, obscnb, ocrl, paics, pals1a, pard3ab, pax2a, pcsk7, pde6c, pde6d, poc1b, popdc1, prkci, prpf3, prpf31, prps1a, ptch1, ptpra,
rab11fip4a, rab18b, ran, ranbp9, rbm24a, rbp4l, reep6, rerea, rp2, rpgrb, rpgrip1, rx1, ryk, sacs, sec13, sema4aa, six6b, six7, slbp, smad5, smarca5, stra6l, tatdn1, tbcd, tdgf1,
top2a, toporsa, vars1, wars1, wnt5b, zic1

Identifier: GO:0060042
Synonyms: retina morphogenesis in camera-style eye; retinogenesis
Parent terms: is a anatomical structure morphogenesis; part of camera-type eye morphogenesis; part of retina development in camera-type eye
Child terms with annotated genes: retina layer formation (116); retinal bipolar neuron differentiation (4); embryonic retina morphogenesis in camera-type eye (18); camera-type eye photoreceptor cell differentiation (23)
